Transcription factor: NFE2L3 (NFE2 like bZIP transcription factor 3)
Species: Homo sapiens
Database: ChEA3, ARCHS4 co-expression library
Content: the 300 genes whose expression follows the factor's most closely across public RNA-seq samples

Co-expressed genes (300):
SEPHS1, IGF2BP3, PODXL, TRIM71, TRA2B, VRTN, G3BP1, RCC2, PHC1, LIN28A, DNMT3B, HMGA1, CYP2S1, SLC16A1, NUFIP2, ZSCAN10, POU5F1, L1TD1, IPO7, HHLA1, XPO1, LRRK1, HNRNPU, POLR3G, PAGE4,
TRIM28, PAWR, FZD7, CLDN6, TENT5B, C13orf42, FLNB, USP44, XAGE3, NFE2L3P1, ANLN, EPHA1, LMNB2, MDN1, TERF1, ZFP42, LRPPRC, SERBP1, DSG2, MSH2, HSPD1, RRAS2, KPNB1, NPM1, IPO5,
ESRP1, JARID2, EPHB4, SPRY4, ABHD12B, HNRNPAB, DPPA4, F11R, WWC2, SEMA6A, PAICS, NUP205, SLC7A3, CRIPTO, NMTRS-TGA3-1, IGHD1-1, IGHD1-14, IGHD1-20, IGHD1-26, IGHD1-7, IGHD1OR15-1A, IGHD1OR15-1B, IGHD2-21, IGHD4-11, IGHD4-17,
IGHD4-23, IGHD4-4, IGHD4OR15-4A, IGHD4OR15-4B, IGHD5-12, IGHD5-18, IGHD5-24, IGHD5-5, IGHD5OR15-5A, IGHD5OR15-5B, IGHD6-13, IGHD6-19, IGHD6-25, IGHD6-6, IGHD7-27, IGHVIII-22-2, TRBD1, TRDD1, TRDD2, TRDD3, KRTAP5-14P, ELOCP4, TRIM60P10Y, IGHD3OR15-3A, IGHD3OR15-3B,
TSPY21P, YWHAEP2, ELOCP13, ANAPC1, TSPY16P, IGHD2OR15-2A, IGHD2OR15-2B, RAD23B, MTND3P3, GPR176, PCDH1, CDY8P, CSE1L, MLEC, ARHGAP11A, GPC4, BUB1B, TICRR, NACC1, CD2AP, RASA1, CCT4, ELOCP9, RBPMS2, MSH6,
CDC25A, EIF3B, CNMD, MTND3P20, CDC6, XRCC5, CAD, EIF4G1, LARGE2, SNX5, DDX21, EIF3A, TNPO1, GCN1, SFPQ, VCL, PLCB3, IGKV2D-36, PRKDC, SINHCAF, NLN, BUB1, USO1, NCAPG2, LMNB1,
MEX3C, GALNT7, MCM3, QSER1, GGCX, DESI2, ELOCP10, ELOCP34, ACTN4, HNRNPA2B1, KDM1A, HSP90AB1, RBM12, ETF1, HNRNPD, CRIPTOP1, TARS1, KIFC1, PDIA4, CCNA2, WDHD1, ASCC3, TJP2, NANOG, SRSF1,
SYNCRIP, GLDC, CHML, HNRNPL, ITGA6, FRAS1, EPHA2, CCT6A, KLHDC7A, ICMT, FOXD3, DAZAP1, USP9X, LARP1, BRK1P2, CD24, NSD1, NUP153, GTF3C4, NDC1, CDCA5, CARM1, MYOF, USP9YP24, HMMR,
TINAGL1, JPT2, CNOT1, SMARCC1, ETV4, HASPIN, ECPAS, LRRC59, TEAD2, DNMBP, PTPN14, IGF2BP1, RAI14, MCM5, IGHVII-67-1, DSCC1, SLC38A2, TPX2, CEP55, PTBP3, HYOU1, AHCY, INCENP, HEATR1, TM9SF3,
JADE1, WEE1, UBR5, CLTC, ACACA, B4GALT5, NAP1L1, SSRP1, UBE3C, ISM2, CCNE1, AMD1, EIF4B, XAGE2, CRIM1, PDCD11, LIG3, YES1, CANX, RECQL4, TSR1, ABCC1, NCAPD2, CHAF1A, CECR2,
ELOCP17, ITPR3, RBMY2UP, SEPTIN10, ROR1, HTR7, H2AX, NAA50, SLC1A5, GULP1, HELLS, ECT2, PABPC1, ITGA3, GABARAP, PPP1CC, ADAMTS19, UBE2V1P7, POLR1A, DAG1, RBM12B, TGIF1, ZDHHC5, UGP2, UBE2Z,
STT3B, ZIC5, FUS, PRKCI, MYH9, ZDHHC20, PIK3C2A, SP6, NIBAN2, TRIP12, IQGAP1, HNRNPF, SMG1, EIF4A1, COL13A1, CDCA7L, TCF20, TEAD4, CEMIP2, HSP90B1, DHX9, MFGE8, UBE2E1, MYBL2, ANOS1
